Organism: Homo sapiens
Source: DIANA-TarBase v9

Targets supported by HITS-CLIP (15):
PTPN3 TRIP12 TMBIM6 PAFAH1B3 PXDN UBQLN2 SRRM2 PPP4R2 SELENOF SPATS2L GRB2 CRYBG3 ETV1 ROR1 CHIC1

Targets supported by HITS-CLIP, PAR-CLIP (1):
UBE2A

Targets supported by Luciferase Reporter Assay (1):
CDKN1A

Targets supported by PAR-CLIP (105):
- KLF10 (KLF transcription factor 10)
- TUBB4B (tubulin beta 4B class IVb)
- RAB7A (RAB7A, member RAS oncogene family)
- H2AX (H2A.X variant histone)
- NR2C1 (nuclear receptor subfamily 2 group C member 1)
- PTPN4 (protein tyrosine phosphatase non-receptor type 4)
- SNX5 (sorting nexin 5)
- KANSL1 (KAT8 regulatory NSL complex subunit 1)
- GNB1 (G protein subunit beta 1)
- ZIC5 (Zic family zinc finger 5)
- FAF2 (Fas associated factor family member 2)
- KDM5B (lysine demethylase 5B)
- GSK3B (glycogen synthase kinase 3 beta)
- UBR4 (ubiquitin protein ligase E3 component n-recognin 4)
- LAPTM4A (lysosomal protein transmembrane 4 alpha)
- RTN3 (reticulon 3)
- UBXN7 (UBX domain protein 7)
- NAP1L1 (nucleosome assembly protein 1 like 1)
- PRPF38B (pre-mRNA processing factor 38B)
- ACTN1 (actinin alpha 1)
- ATPAF1 (ATP synthase mitochondrial F1 complex assembly factor 1)
- BBX (BBX high mobility group box domain containing)
- CMTM3 (CKLF like MARVEL transmembrane domain containing 3)
- TGFBR1 (transforming growth factor beta receptor 1)
- ASPM (assembly factor for spindle microtubules)
- NFE2L2 (NFE2 like bZIP transcription factor 2)
- GGNBP2 (gametogenetin binding protein 2)
- TIMM17A (translocase of inner mitochondrial membrane 17A)
- TMPO (thymopoietin)
- PEX26 (peroxisomal biogenesis factor 26)
- GAN (gigaxonin)
- FBXO3 (F-box protein 3)
- PSAT1 (phosphoserine aminotransferase 1)
- G3BP1 (G3BP stress granule assembly factor 1)
- OTUD1 (OTU deubiquitinase 1)
- FBXO21 (F-box protein 21)
- TNRC6A (trinucleotide repeat containing adaptor 6A)
- MARCHF6 (membrane associated ring-CH-type finger 6)
- ZNF770 (zinc finger protein 770)
- KMT2B (lysine methyltransferase 2B)
- DCP1A (decapping mRNA 1A)
- DNAJB9 (DnaJ heat shock protein family (Hsp40) member B9)
- PKMYT1 (protein kinase, membrane associated tyrosine/threonine 1)
- SLC30A1 (solute carrier family 30 member 1)
- MCM2 (minichromosome maintenance complex component 2)
- ABHD5 (abhydrolase domain containing 5, lysophosphatidic acid acyltransferase)
- USP34 (ubiquitin specific peptidase 34)
- RAB5C (RAB5C, member RAS oncogene family)
- YTHDF1 (YTH N6-methyladenosine RNA binding protein F1)
- USP32 (ubiquitin specific peptidase 32)
- HIF1A (hypoxia inducible factor 1 subunit alpha)
- NARS1 (asparaginyl-tRNA synthetase 1)
- CDK6 (cyclin dependent kinase 6)
- AGO1 (argonaute RISC component 1)
- ENPP5 (ectonucleotide pyrophosphatase/phosphodiesterase family member 5)
- RANBP6 (RAN binding protein 6)
- CCNG2 (cyclin G2)
- RPS11 (ribosomal protein S11)
- LIN28A (lin-28 RNA binding posttranscriptional regulator A)
- ZMAT3 (zinc finger matrin-type 3)
- AFF4 (ALF transcription elongation factor 4)
- PODXL (podocalyxin like)
- PIGA (phosphatidylinositol glycan anchor biosynthesis class A)
- TNFRSF21 (TNF receptor superfamily member 21)
- ZBTB4 (zinc finger and BTB domain containing 4)
- DAZAP2 (DAZ associated protein 2)
- TMEM59 (transmembrane protein 59)
- LUC7L2 (LUC7 like 2, pre-mRNA splicing factor)
- MTF1 (metal regulatory transcription factor 1)
- FNDC3A (fibronectin type III domain containing 3A)
- JRKL (JRK like)
- BCL11A (BCL11 transcription factor A)
- PAXBP1 (PAX3 and PAX7 binding protein 1)
- ZNF284 (zinc finger protein 284)
- PTPN14 (protein tyrosine phosphatase non-receptor type 14)
- NUCKS1 (nuclear casein kinase and cyclin dependent kinase substrate 1)
- MED14 (mediator complex subunit 14)
- HNRNPUL1 (heterogeneous nuclear ribonucleoprotein U like 1)
- DICER1 (dicer 1, ribonuclease III)
- CFHR5 (complement factor H related 5)
- ACAT2 (acetyl-CoA acetyltransferase 2)
- WNK1 (WNK lysine deficient protein kinase 1)
- CDIP1 (cell death inducing p53 target 1)
- WDR20 (WD repeat domain 20)
- NFE2L1 (NFE2 like bZIP transcription factor 1)
- IGF1R (insulin like growth factor 1 receptor)
- SOX4 (SRY-box transcription factor 4)
- POLR1E (RNA polymerase I subunit E)
- RNF38 (ring finger protein 38)
- RAB5B (RAB5B, member RAS oncogene family)
- TNRC6B (trinucleotide repeat containing adaptor 6B)
- SCYL2 (SCY1 like pseudokinase 2)
- PPP2R2A (protein phosphatase 2 regulatory subunit Balpha)
- EIF4G2 (eukaryotic translation initiation factor 4 gamma 2)
- PAK1 (p21 (RAC1) activated kinase 1)
- SLC67A2 (solute carrier family 67 member 2)
- TRIM28 (tripartite motif containing 28)
- TCERG1 (transcription elongation regulator 1)
- RPL13A (ribosomal protein L13a)
- MCM7 (minichromosome maintenance complex component 7)
- OGT (O-linked N-acetylglucosamine (GlcNAc) transferase)
- PPP4R1 (protein phosphatase 4 regulatory subunit 1)
- FBXO30 (F-box protein 30)
- MED7 (mediator complex subunit 7)
- HECTD2 (HECT domain E3 ubiquitin protein ligase 2)

microRNA: hsa-miR-519b-3p
